enlarged cerebellum
Mus musculus, Mouse Genome Informatics, Mammalian Phenotype annotations of single-gene genotypes

increased size of the cerebellum

Identifier: MP:0008914
Synonyms: increased cerebellum size
Parent terms: is a abnormal cerebellum morphology

Genes whose perturbation gives this phenotype (4):
- Efcab3 (EF-hand calcium binding domain 3): Efcab3<em1(IMPC)Wtsi>/Efcab3<em1(IMPC)Wtsi> PMID:30275530
- Pdzd8 (PDZ domain containing 8): Pdzd8<tm1b(EUCOMM)Wtsi>/Pdzd8<tm1b(EUCOMM)Wtsi> PMID:35227461
- Pten (phosphatase and tensin homolog): Pten<tm1Engc>/Pten<tm1Engc> PMID:24470394
- Tor1a (torsin family 1, member A (torsin A)): Tor1a<tm2Wtd>/Tor1a<+> PMID:24121114
